# Hedgehog signaling pathway

Organism: Drosophila melanogaster
Source: FlyEnrichr library KEGG 2019
Set type: genes taking part in a curated pathway

Genes (38):
- en (engrailed)
- CkIalpha (Casein kinase Ialpha)
- Su(fu) (Suppressor of fused)
- Roc1b (Regulator of cullins 1b)
- ihog (interference hedgehog)
- ci (cubitus interruptus)
- gish (gilgamesh)
- CG7094 (uncharacterized protein)
- slmb (supernumerary limbs)
- gskt (gasket)
- Roc1a (Regulator of cullins 1a)
- SkpC (SKP1-related C)
- Pka-C2 (Protein kinase, cAMP-dependent, catalytic subunit 2)
- Smurf (SMAD specific E3 ubiquitin protein ligase)
- Pka-C1 (Protein kinase, cAMP-dependent, catalytic subunit 1)
- Cul1 (Cullin 1)
- SkpA (SKP1-related A)
- ptc (patched)
- smo (smoothened)
- CG43089 (uncharacterized protein)
- CG15800 (uncharacterized protein)
- cos (costa)
- Cul3 (Cullin 3)
- dco (discs overgrown)
- rdx (roadkill)
- dpp (decapentaplegic)
- sgg (shaggy)
- boi (brother of ihog)
- Gprk2 (G protein-coupled receptor kinase 2)
- SkpF (SKP1-related F)
- Cul6 (Cullin 6)
- SkpE (SKP1-related E)
- hh (hedgehog)
- CG2577 (uncharacterized protein)
- fu (fused)
- CG12147 (uncharacterized protein)
- SkpD (SKP1-related D)
- SkpB (SKP1-related B)
